Organism: Danio rerio
Source: FishEnrichr library GO Biological Process GeneRIF Predicted zscore
Set type: genes predicted for the term from their co-expression with genes already linked to it

Genes (67):
- inab (internexin neuronal intermediate filament protein, alpha b)
- draxina (dorsal inhibitory axon guidance protein a)
- vax2 (ventral anterior homeobox 2)
- rbp3 (retinol binding protein 3)
- elovl5 (ELOVL fatty acid elongase 5)
- appb (amyloid beta precursor protein b)
- nes (nestin)
- crb2a (crumbs cell polarity complex component 2a)
- zdhhc16a (zDHHC palmitoyltransferase 16a)
- guca1ab.1 (guanylate cyclase activator 1Ab.1)
- synj1 (synaptojanin 1)
- asic1a (acid sensing ion channel subunit 1a)
- ppm1e (protein phosphatase, Mg2+/Mn2+ dependent, 1E)
- lrp2a (low density lipoprotein receptor-related protein 2a)
- macf1a (microtubule actin crosslinking factor 1a)
- gatd3l (glutamine amidotransferase class 1 domain containing 3, like)
- myo18aa (myosin XVIIIAa)
- gcgrb (glucagon receptor b)
- sim1a (SIM bHLH transcription factor 1a)
- clstn1 (calsyntenin 1)
- unc5b (unc-5 netrin receptor B)
- camk1gb (calcium/calmodulin dependent protein kinase IGb)
- nlk2 (nemo-like kinase, type 2)
- pdha1b (pyruvate dehydrogenase E1 subunit alpha 1b)
- thrb (thyroid hormone receptor beta)
- six3b (SIX homeobox 3b)
- gjd2b (gap junction protein delta 2b)
- nrl (neural retina leucine zipper)
- chrna6 (cholinergic receptor, nicotinic, alpha 6)
- unc119a1 (unc-119 lipid binding chaperone a1)
- csrp1a (cysteine and glycine rich protein 1a)
- ndrg1b (N-myc downstream regulated 1b)
- hs3st3l (heparan sulfate (glucosamine) 3-O-sulfotransferase 3-like)
- tfap2c (transcription factor AP-2 gamma (activating enhancer binding protein 2 gamma))
- frem2b (FRAS1 related extracellular matrix 2b)
- fscn2b (fascin actin-bundling protein 2, retinal b)
- opn1lw1 (opsin 1 (cone pigments), long-wave-sensitive, 1)
- slc17a7a (solute carrier family 17 member 7a)
- hipk2 (homeodomain interacting protein kinase 2)
- sptan1 (spectrin alpha, non-erythrocytic 1)
- myog (myogenin)
- six7 (SIX homeobox 7)
- cep290 (centrosomal protein 290)
- pcdh15a (protocadherin-related 15a)
- mul2 (mitochondrial E3 ubiquitin protein ligase 2)
- gja10b (gap junction protein alpha 10 b)
- hif1ab (hypoxia inducible factor 1 subunit alpha b)
- elovl4b (ELOVL fatty acid elongase 4b)
- ldb2a (LIM domain binding 2a)
- lgr4 (leucine rich repeat containing G protein-coupled receptor 4)
- prnpa (prion protein a (Kanno blood group))
- rho (rhodopsin)
- pdlim5a (PDZ and LIM domain 5a)
- rhol (rhodopsin, like)
- sema6d (semaphorin 6D)
- reep6 (receptor accessory protein 6)
- nme2a (NME/NM23 nucleoside diphosphate kinase 2a)
- nrp2b (neuropilin 2b)
- opn1lw2 (opsin 1 (cone pigments), long-wave-sensitive, 2)
- abrab (actin binding Rho activating protein b)
- opn4.1 (opsin 4.1)
- dclk2a (doublecortin like kinase 2a)
- pax6b (paired box 6b)
- sulf2b (sulfatase 2b)
- crb1 (crumbs cell polarity complex component 1)
- slc6a9 (solute carrier family 6 member 9)
- gnb5b (G protein subunit beta 5b)

Set: cGMP biosynthetic process (GO:0006182)
